LZTFL1
Homo sapiens, miEAA, NPInter mature

microRNAs (17):
- hsa-miR-200b-3p
- hsa-miR-200c-3p
- hsa-miR-297
- hsa-miR-3135a
- hsa-miR-3140-3p
- hsa-miR-3148
- hsa-miR-3149
- hsa-miR-3201
- hsa-miR-429
- hsa-miR-520g-3p
- hsa-miR-520h
- hsa-miR-544b
- hsa-miR-567
- hsa-miR-607
- hsa-miR-643
- hsa-miR-9-3p
- hsa-miR-98-5p
